Organism: Mus musculus
Source: Gene Ontology annotations
Aspect: biological process
Evidence codes: IEA electronic annotation; ISO sequence orthology

Genes annotated directly (1):
- Vcp (valosin containing protein): involved in, IEA; ISO

GO term: flavin adenine dinucleotide catabolic process
The chemical reactions and pathways resulting in the breakdown of flavin adenine dinucleotide, which acts as a coenzyme or prosthetic group of various flavoprotein oxidoreductase enzymes.
Identifier: GO:0072389
Synonyms: FAD or FADH2 catabolic process; flavin adenine dinucleotide breakdown; flavin adenine dinucleotide catabolism; flavin adenine dinucleotide degradation
Parent terms: is a nucleotide catabolic process; is a flavin-containing compound catabolic process; is a flavin adenine dinucleotide metabolic process
